Secondary Growth Hormone Deficiency
Homo sapiens, Harmonizome dataset DisGeNET Gene-Disease Associations

Link: https://www.disgenet.org/browser/0/1/0/C4024716
Set type: disease
Association: gene-disease associations curated from genetic association studies
Measurement: genetic association by data aggregation from genome-wide association and other genetic association studies

Genes (11):
- ABCC8 (ATP binding cassette subfamily C member 8)
- AIP (AHR interacting HSP90 co-chaperone)
- CDH23 (cadherin related 23)
- GLI3 (GLI family zinc finger 3)
- KCNJ11 (potassium inwardly rectifying channel subfamily J member 11)
- MEN1 (menin 1)
- NF2 (NF2, moesin-ezrin-radixin like (MERLIN) tumor suppressor)
- PDGFB (platelet derived growth factor subunit B)
- SMARCB1 (SWI/SNF related BAF chromatin remodeling complex subunit B1)
- SUFU (SUFU negative regulator of hedgehog signaling)
- UCP2 (uncoupling protein 2)
